microRNA set: Wdr70
Species: Mus musculus
Database: miEAA, miRTarBase mature

microRNAs (4):
- mmu-miR-136-5p
- mmu-miR-141-3p
- mmu-miR-200a-3p
- mmu-miR-694
